Gene list: Congenital Blindness
Species: Homo sapiens
Database: Harmonizome dataset DisGeNET Gene-Disease Associations
Description: Blindness with onset at birth. (Human Phenotype Ontology, HP_0007875)
Link: https://www.disgenet.org/browser/0/1/0/C0005754
Set type: disease
Association: gene-disease associations curated from genetic association studies
Measurement: genetic association by data aggregation from genome-wide association and other genetic association studies

Genes (16):
RPGRIP1 NSMCE2 NDP ATIC RD3 GUCY2D LRP5 FZD4 IMPDH1 TSPAN12 MECP2 CEP290 RPE65 XRCC4 LRAT SARDH
